Precursor memory cell, Blood
Homo sapiens, CellMarker 2.0

Papers: An atlas of immune cell exhaustion in HIV-infected individuals revealed by single-cell transcriptomics. Emerging microbes & infections 2020 (PMID 32954948)
Tissue: Blood
Condition: normal

Marker genes (1):
- LTBP4 (latent transforming growth factor beta binding protein 4): experiment (PMID 32954948)
